Organism: Caenorhabditis elegans
Source: WormEnrichr library Coexpression Predicted GO Biological Process 2018
Set type: genes predicted for the term from their co-expression with genes already linked to it

Genes (152):
aap-1, acl-11, ani-2, apc-1, apc-10, aspm-1, atl-1, bmk-1, C17G10.1, C23G10.7, C47E12.2, catp-6, catp-8, cdk-11.1, cep-1, cfp-1, cku-70, clk-2, coh-3, coh-4, cua-1, czw-1, ddb-1, dna-2, drh-3,
drp-1, ego-1, elpc-1, elpc-4, eri-1, erl-1, etc-1, exo-1, exos-9, F10B5.2, F26F2.7, F44B9.8, F45G2.9, F52C6.3, F56D2.2, fan-1, fbf-1, fcd-2, fem-3, fzo-1, glp-1, gly-14, gon-4, got-2.1, gro-1,
him-1, him-17, hira-1, hpr-17, htp-3, ima-1, ints-2, inx-14, K05C4.5, K10C3.5, K12D12.5, klp-19, lars-1, madf-8, mdt-20, met-2, mett-10, mlst-8, mog-7, mre-11, msh-2, msh-5, msh-6, mtcu-1, mtg-1,
mtk-1, mtm-1, mtr-4, mtrf-1L, mut-14, mut-7, nfx-1, nmy-2, nol-10, nol-9, nop-1, nos-1, npp-10, npp-15, npp-6, nprl-3, nrde-1, nxf-2, ocrl-1, parg-1, parn-1, pash-1, pgap-1, pgs-1, pigg-1,
pigo-1, pink-1, pir-2, plk-1, pold-1, pole-1, polq-1, prmt-5, prp-18, puf-12, R05D3.12, rad-50, rad-51, rcq-5, rde-1, rod-1, rrf-3, rtel-1, scc-1, sir-2.4, slx-1, smc-4, smg-3, smgl-2, smrc-1,
snpc-1.1, spd-5, such-1, sun-1, T12C9.7, T16G12.6, tbcd-1, tbck-1, teg-4, tftc-3, toe-1, tpk-1, tpp-2, tra-2, usp-46, vars-1, vps-16, vps-18, vps-51, W04B5.5, wrn-1, xpg-1, Y73B6BL.29, ZK1127.5, ZK973.1,
ztf-8, zyg-9

Set: tRNA wobble uridine modification (GO:0002098)
